Organism: Mus musculus
Source: Alliance of Genome Resources disease annotations
Evidence codes: IEA electronic annotation

Associated genes (1):
- Erbb2 (erb-b2 receptor tyrosine kinase 2): implicated via orthology, IEA based on ERBB2 (Hsa)

Disease: adenosquamous lung carcinoma
An adenosquamous carcinoma located in lung that derives from lung tissue composed of at least 10% by volume each of squamous cell carcinoma (SqCC) and adenocarcinoma (AdC) cells.
Identifier: DOID:4829
Parent terms: is a lung cancer; is a adenosquamous carcinoma
